# congenital bile acid synthesis defect 3

Organism: Homo sapiens
Source: Alliance of Genome Resources disease annotations
Evidence codes: IAGP association of genotype and phenotype

A congenital bile acid synthesis defect characterized by intrahepatic cholestasis, malabsorption of fat and fat-soluble vitamins, and increased serum bilirubin that has material basis in homozygous mutation in the CYP7B1 gene on chromosome 8q12.

Associated genes (1):
- CYP7B1 (cytochrome P450 family 7 subfamily B member 1): implicated, IAGP

Identifier: DOID:0111070
Synonyms: CBAS3; Congenital Bile Acid Synthesis Defect Type 3 (CBAS3); oxysterol 7-alpha-hydroxylase deficiency
Parent terms: is a congenital bile acid synthesis defect
